GO term: positive regulation of TORC2 signaling
Species: Danio rerio
Database: Gene Ontology annotations
Description: Any process that activates or increases the frequency, rate or extent of TORC2 signaling.
Identifier: GO:1904515
Synonyms: positive regulation of TORC2 signal transduction; up regulation of TORC2 signal transduction; up regulation of TORC2 signaling; up-regulation of TORC2 signal transduction; up-regulation of TORC2 signaling; upregulation of TORC2 signal transduction
Parent terms: is a positive regulation of TOR signaling; is a regulation of TORC2 signaling
Regulates: positively regulates TORC2 signaling
Aspect: biological process
Evidence codes: IBA biological aspect of ancestor

Genes annotated directly (2):
- otud5b (OTU deubiquitinase 5b): involved in, IBA
- otud5a (OTU deubiquitinase 5a): involved in, IBA
